# autosomal dominant nonsyndromic hearing loss 11

Organism: Homo sapiens
Source: GenCC gene-disease validity submissions

Genes (1):
- MYO7A (myosin VIIA): moderate (autosomal dominant, Ambry Genetics); strong (autosomal dominant, Labcorp Genetics (formerly Invitae)) PMID:9354784 PMID:15121790; definitive (autosomal dominant, Natera)

Identifier: MONDO:0011032
